Transcription factor: ZNF287 (zinc finger protein 287)
Species: Homo sapiens
Database: ChEA3, Enrichr query co-occurrence library
Content: the 300 genes that most often appear with the factor in gene lists submitted for enrichment analysis

Co-occurring genes (298):
EGR1, ZFP82, DDIT4, ZFP3, ZNF43, CTDSP2, NCOA3, SMIM29, LRIG1, HHAT, HOOK2, SYTL2, ARID5B, PTP4A3, DPYSL2, KLF12, PXDN, POPDC1, ZNF184, FZD9, CADM1, MELTF, DLEC1, HSF2, COLEC11,
CHD6, FGFR1, LGALSL, ARRDC4, ZFP30, LCOR, HOOK1, PCDHB16, ZFP37, MYC, BHLHE40, PIK3R1, GATD3, GNPDA1, MRTFA, DUSP5, LGALS12, ABCB1, SOX4, ZNF248, SLC7A11, LPAR1, BCL11A, TOGARAM1, ZNF493,
TCF7L2, TRAF3, ANK3, PGF, ZNF682, TOX, TINAGL1, FOS, CELSR1, DUSP12, DST, FN1, PHLDA1, EFNA2, SERPINB8, CXCL10, CADPS2, FEM1C, RFX3, ARL4C, ATF3, KLF4, DDR2, BMPR2, JAG1,
LRP6, TMOD2, TRPC1, SGK1, COL1A1, SLC8A1, ZNF606, ZNF569, PDE4DIP, TSPAN2, RORA, SOX11, BCL6, ZNF566, ID1, CPNE1, SLC2A3, FOSB, ZNF226, ZNF471, NFIA, FZD1, OSER1, ID4, CXCR4,
KIF5C, ULK2, METAP2, PBX1, VSIG2, KCNMA1, ZNF879, ZNF347, SOCS2, PLK2, NR3C1, PMEPA1, SGK3, KCNMB3, CDK6, ZFP90, ZNF14, ZNF528, PDPK1, GIN1, POLR1B, TRPS1, IER3, ZNF91, ZNF780B,
GPNMB, PCDH7, ZNF711, RHOB, CDH2, PRKG1, ZNF624, TMEM67, MEIS1, ZNF594, GDF15, BTG2, PLCB4, THBS1, DCLK1, ZBTB10, BIRC3, PRDM1, KLHL24, COL5A1, ABCA1, NR4A3, MSX2, ARRDC3, TEF,
ZNF404, IGFBP5, ATP2B4, MECOM, MBD1, FLRT2, PTCH1, SATB1, ETAA1, EPAS1, ZNF420, MAP9, ZNF570, IKZF2, SOX5, GRIK5, CYP2U1, MAP4K5, PEG10, ELOVL4, NR4A1, PKIA, FRYL, ZNF235, PLEKHB1,
SLFN5, CYRIA, MEF2C, NEURL1, ZEB1, LDLRAD4, PIGU, ANK2, BACH2, STARD13, ZNF260, PRSS23, CHD9, CHIC1, LRATD2, ENPP5, ZNF322P1, ZNF136, TRIM2, HIC1, FZD2, LYST, VCAN, SALL2, LPP,
ZBTB20, ITPRID2, KIT, AURKB, ETV1, NFIL3, LMO7, KANK1, SLC47A1, LTBP2, AUTS2, IGF2BP3, ZFHX3, SGCD, CD83, KBTBD7, CBLB, ZNF571, ZNF302, ZNF354C, CDKN1A, CCN2, STAT1, ZEB2, NBEA,
NEGR1, GBP2, ARNT2, ZFP14, NDN, NR2F2, MKI67, VPS13C, AXIN2, TUBA1A, TFAP2C, ZNF239, ZNF502, IFI6, BBS10, IRS1, PROX1, MYEF2, PRNP, TXNIP, RUNX1T1, ID2, EPHA3, B4GALT6, NREP,
ZNF345, B3GALT2, SULF2, DMTF1, PSD3, ITGB8, NEDD9, HOXC4, TP53INP1, ZNF416, PTPRN2, DHRS3, NAPEPLD, HOXA5, POLR1G, PGM2L1, PDE4D, ABLIM1, ZNF382, ZNF268, NAV1, FAT4, MRPS12, SESN3, CITED2,
LGALS3BP, PPARA, ZNF227, MAP1B, PLPPR3, MLF1, CENPE, SBDS, ZNF25, CD109, TOB1, RNF144A, ZFP36L1, TSPYL5, ADAMTS1, DTNA, IFIT2, ZNF286A, ZNF568, HLTF, SMC2, JUN, ATP8A1
